bronchiolitis
Xenopus laevis, Alliance of Genome Resources disease annotations

A lung disease that is an inflammation of the bronchioles, the smallest air passages of the lungs. It is caused by viruses and bacteria. The disease has symptom cough, has symptom wheezing, has symptom shortness of breath, has symptom fever, has symptom nasal flaring in infants and has symptom bluish skin due to lack of oxygen.

Identifier: DOID:2942
Synonyms: bronchiolitides
Parent terms: is a bronchitis; is a lung disease
Child terms with annotated genes: bronchiolitis obliterans (14)
Evidence codes: IEA electronic annotation

Associated genes (16):
- adrb2.L (adrenoceptor beta 2 L homeolog): implicated via orthology, IEA based on ADRB2 (Hsa)
- adrb2.S (adrenoceptor beta 2 S homeolog): implicated via orthology, IEA based on ADRB2 (Hsa)
- cd40.L (CD40 molecule, TNF receptor superfamily member 5 L homeolog): marker via orthology, IEA based on CD40 (Hsa)
- cd40.S (CD40 molecule, TNF receptor superfamily member 5 S homeolog): marker via orthology, IEA based on CD40 (Hsa)
- cdhr3.L (cadherin related family member 3 L homeolog): implicated via orthology, IEA based on CDHR3 (Hsa)
- crp.2.L (C-reactive protein, pentraxin-related, gene 2 L homeolog): marker via orthology, IEA based on CRP (Hsa)
- crp.2.S (C-reactive protein, pentraxin-related, gene 2 S homeolog): marker via orthology, IEA based on CRP (Hsa)
- crp.4.L (C-reactive protein, pentraxin-related, gene 4 L homeolog): marker via orthology, IEA based on CRP (Hsa)
- crp.L (C-reactive protein, pentraxin-related L homeolog): marker via orthology, IEA based on CRP (Hsa)
- gc.S (group-specific component (vitamin D binding protein) S homeolog): implicated via orthology, IEA based on GC (Hsa)
- il1b.L (interleukin 1 beta L homeolog): marker via orthology, IEA based on IL1B (Hsa)
- il1b.S (interleukin 1 beta S homeolog): marker via orthology, IEA based on IL1B (Hsa)
- mbl2.L (mannose binding lectin 2 L homeolog): implicated via orthology, IEA based on MBL2 (Hsa)
- muc5ac.L (mucin 5AC, oligomeric mucus/gel-forming L homeolog): marker via orthology, IEA based on MUC5AC (Hsa)
- muc5ac.S (mucin 5AC, oligomeric mucus/gel-forming S homeolog): marker via orthology, IEA based on MUC5AC (Hsa)
- tap2.L (transporter 2, ATP-binding cassette, sub-family B (MDR/TAP) L homeolog): implicated via orthology, IEA based on TAP2 (Hsa)

Further genes annotated to more specific terms (13):
- cxcl10.L (C-X-C motif chemokine ligand 10 L homeolog)
- cxcl10.S (C-X-C motif chemokine ligand 10 S homeolog)
- cxcl9.S (C-X-C motif chemokine ligand 9 S homeolog)
- edn1.L (endothelin 1 L homeolog)
- edn1.S (endothelin 1 S homeolog)
- mmp9.2.L (matrix metallopeptidase 9 gene 2 L homeolog)
- mmp9.2.S (matrix metallopeptidase 9 gene 2 S homeolog)
- mmp9.S (matrix metallopeptidase 9 gene 1 S homeolog)
- nos2.L (nitric oxide synthase 2 L homeolog)
- nos2.S (nitric oxide synthase 2 S homeolog)
- tlr9.L (toll like receptor 9 L homeolog)
- tnfrsf1a.L (TNF receptor superfamily member 1A L homeolog)
- tnfrsf1a.S (TNF receptor superfamily member 1A S homeolog)
